X-linked nonsyndromic deafness
Homo sapiens, Enrichr library Jensen DISEASES

Set type: genes associated with a disease
Resource: http://diseases.jensenlab.org/

Genes (9):
- AIFM1 (apoptosis inducing factor mitochondria associated 1)
- BRWD3 (bromodomain and WD repeat domain containing 3)
- COBLL1 (cordon-bleu WH2 repeat protein like 1)
- DCBLD2 (discoidin, CUB and LCCL domain containing 2)
- ITM2A (integral membrane protein 2A)
- KALRN (kalirin RhoGEF kinase)
- RAB40AL (RAB40A like)
- RPS6KA6 (ribosomal protein S6 kinase A6)
- TIMM8A (translocase of inner mitochondrial membrane 8A)
